microRNA set: fatty-acyl-CoA catabolic process (GO:0036115)
Species: Homo sapiens
Database: miEAA, GO Annotations indirect mature

microRNAs (40):
- hsa-miR-1269a
- hsa-miR-1269b
- hsa-miR-1304-3p
- hsa-miR-1306-5p
- hsa-miR-1343-3p
- hsa-miR-143-5p
- hsa-miR-155-5p
- hsa-miR-23a-5p
- hsa-miR-23b-5p
- hsa-miR-373-3p
- hsa-miR-4264
- hsa-miR-4466
- hsa-miR-4529-3p
- hsa-miR-4695-3p
- hsa-miR-4772-3p
- hsa-miR-4797-3p
- hsa-miR-498-5p
- hsa-miR-5001-3p
- hsa-miR-5009-5p
- hsa-miR-5089-3p
- hsa-miR-509-3p
- hsa-miR-5571-3p
- hsa-miR-569
- hsa-miR-6499-3p
- hsa-miR-660-3p
- hsa-miR-6736-3p
- hsa-miR-6742-3p
- hsa-miR-675-5p
- hsa-miR-6778-3p
- hsa-miR-6783-3p
- hsa-miR-6787-3p
- hsa-miR-6791-3p
- hsa-miR-6829-3p
- hsa-miR-6836-3p
- hsa-miR-6852-5p
- hsa-miR-6854-5p
- hsa-miR-6890-3p
- hsa-miR-8058
- hsa-miR-935
- hsa-miR-939-3p
